Phenotype: normal growth during cellular response to high osmolarity
Species: Schizosaccharomyces pombe
Database: PomBase single-locus phenotype annotations
Description: A cell population growth phenotype in which vegetative cells grow normally (i.e. indistinguishably from wild type) during a cellular response to high osmolarity.
Identifier: FYPO:0001022
Synonyms: normal cell population growth during cellular response to high osmolarity; normal cell population growth during cellular response to hyperosmotic conditions; normal vegetative cell population growth during cellular response to high osmolarity
Parent terms: is a normal growth during cellular response to osmotic stress

Genes whose perturbation gives this phenotype (7):
- atf21 (Atf-CREB family transcription factor Atf21): atf21delta (deletion, cell growth assay) PMID:8824587
- mid2 (septin ring organizing protein): mid2delta (deletion, cell growth assay) PMID:12654901
- msy1 (MS ion channel protein 1): msy1+ (wild_type, Overexpression, cell growth assay) PMID:22910366; msy1delta (deletion, cell growth assay) PMID:22910366
- msy2 (MS ion channel protein 2): msy2+ (wild_type, Overexpression, cell growth assay) PMID:22910366
- pka1 (cAMP-dependent protein kinase catalytic subunit Pka1): pka1-sam7 (amino_acid_mutation, Not assayed or wild type, cell growth assay) PMID:19584544; pka1-sam6 (partial_amino_acid_deletion, Not assayed or wild type, cell growth assay) PMID:19584544; pka1-G359D (amino_acid_mutation, Not assayed or wild type, cell growth assay) PMID:19584544; 1 more
- sin1 (MAP kinase-interacting protein Sin1): sin1-(1-390) (partial_amino_acid_deletion, Not assayed or wild type, cell growth assay) PMID:28264193; sin1-(1-530) (partial_amino_acid_deletion, Not assayed or wild type, cell growth assay) PMID:28264193
- stp1 (protein tyrosine phosphatase Stp1): stp1delta (deletion, cell growth assay) PMID:7961734
